GO term: protein serine/threonine kinase activator activity
Species: Candida parapsilosis CDC317
Database: Gene Ontology annotations
Description: Binds to and increases the activity of a protein serine/threonine kinase.
Identifier: GO:0043539
Synonyms: protein ser/thr kinase activator activity
Parent terms: is a protein kinase activator activity
Child terms with annotated genes: cyclin-dependent protein serine/threonine kinase activator activity (5)
Aspect: molecular function
Evidence codes: IEA electronic annotation

Genes annotated directly (3):
- CKB2 (casein kinase 2 regulatory subunit): enables, IEA
- RHB1 (putative GTPase): enables, IEA
- CDC42 (Rho family GTPase): enables, IEA

Further genes annotated to more specific terms (5):
CKS1, CLB2, CPAR2_106810, CPAR2_107170, TFB3
